Phenotype: Focal head nodding automatism seizure
Species: Homo sapiens
Database: Human Phenotype Ontology gene annotations
Description: A type of focal automatism seizure characterized by involuntary head nodding at onset.
Identifier: HP:0032906
Parent terms: is a Focal automatism seizure

Genes with this phenotype in their diseases (5):
- SCN2A (sodium voltage-gated channel alpha subunit 2): Self-limited infantile epilepsy (ORPHA:306, occasional)
- KCNQ2 (potassium voltage-gated channel subfamily Q member 2): Self-limited infantile epilepsy (ORPHA:306, occasional)
- PRRT2 (proline rich transmembrane protein 2): Self-limited infantile epilepsy (ORPHA:306, occasional)
- SCN8A (sodium voltage-gated channel alpha subunit 8): Self-limited infantile epilepsy (ORPHA:306, occasional)
- KCNQ3 (potassium voltage-gated channel subfamily Q member 3): Self-limited infantile epilepsy (ORPHA:306, occasional)
